Organism: Drosophila melanogaster
Source: Gene Ontology annotations
Aspect: biological process
Evidence codes: ISS sequence or structural similarity

Genes annotated directly (1):
- NSD (Nuclear receptor binding SET domain protein): acts upstream of or within positive effect, ISS

GO term: dosage compensation by hypoactivation of X chromosome
Compensating for the two-fold variation in X:autosome chromosome ratios between sexes by an inactivation of a proportion of genes on both of the X chromosomes of the XX sex, leading to a decrease, of half, of the levels of gene expression from these chromosomes. An example of this process is found in Caenorhabditis elegans.
Identifier: GO:0042464
Parent terms: is a sex-chromosome dosage compensation
